Organism: Mus musculus (genes given as human orthologs)
Source: Harmonizome dataset MPO Gene-Phenotype Associations
Set type: phenotype
Association: gene-phenotype associations from phenotyping studies of knockout mice
Measurement: association by various assays depending on phenotype

Genes (118):
CLIC5 GPX1 EYA1 TSHR SYNE4 GABRA5 KCNQ1 MIR96 PCDH15 APOE IGF1R VANGL2 FGF20 GRXCR1 TRIOBP NOG SYNJ2 RDX SEC24B SLC12A7 HR MYO15A EMX2 KCNJ10 GRID1
NDP MYO6 PTPRQ FGFR3 CHRNA9 TMPRSS3 CDKN1B CLRN1 LHFPL5 CLDN14 S1PR2 MYO7A CLDN9 FGFR1 CYS1 CDKN2D BARHL1 PTK7 SOD1 ATP8B1 ROR2 ACTG1 ATOH1 MARVELD2 MYO3A
SLC12A6 USH1C KCNMA1 HES1 BBS1 SLC12A2 KCNQ4 MPV17 COL11A1 NR2F1 UCN PAX8 LOC102723475 POLG LRP6 HOXB2 BBS4 SLC26A4 SLITRK6 NOTCH1 SLC26A5 MSRB3 ATP2B2 USH1G PSAP
SCARB2 CASP3 CELSR1 USH2A PDZD7 SLC4A7 GJB6 GSDME KIT SPRY2 LRTOMT JAG1 CHRNA10 MKS1 JAG2 ALG10 BDNF TMC1 CHD7 GABRB3 SUN1 FSCN2 ESPN FAT4 STRC
WHRN MKKS THRB POU4F3 SLC19A2 CDH23 THRA CACNA1D ADGRV1 CLDN11 NTRK2 FZD4 ACAN HES5 GABRB2 GFI1 TUB GATA3

Set: abnormal cochlear outer hair cell morphology
any structural anomaly in the sensory cells of the organ of Corti which are in synaptic contact with sensory as well as efferent fibers of the auditory nerve; there are three rows of columnar outer hair cells largely surrounded by cortilymph and supporting phalangeal cells; the apical end of each cell is anchored to the cuticular plate and about 100 stereocilia arranged in a V-shaped pattern extend from the cell's surface through the cuticular plate into the tectorial membrane (Mammalian Phenotype Ontology, MP_0004399)
Link: http://www.informatics.jax.org/searches/Phat.cgi?id=MP:0004399
